# extracellular ligand-gated monoatomic ion channel activity

Organism: Homo sapiens
Source: Gene Ontology annotations
Aspect: molecular function
Evidence codes: IDA direct assay; IEA electronic annotation; NAS non-traceable author statement

Enables the transmembrane transfer of an ion by a channel that opens when a specific extracellular ligand has been bound by the channel complex or one of its constituent parts.

Genes annotated directly (1):
- TRPV1 (transient receptor potential cation channel subfamily V member 1): enables, IDA PMID:11226139

Genes annotated directly: enables, IEA (46):
- CHRFAM7A (CHRNA7 (exons 5-10) and FAM7A (exons A-E) fusion)
- CHRNA1 (cholinergic receptor nicotinic alpha 1 subunit)
- CHRNA10 (cholinergic receptor nicotinic alpha 10 subunit)
- CHRNA2 (cholinergic receptor nicotinic alpha 2 subunit)
- CHRNA3 (cholinergic receptor nicotinic alpha 3 subunit)
- CHRNA4 (cholinergic receptor nicotinic alpha 4 subunit)
- CHRNA5 (cholinergic receptor nicotinic alpha 5 subunit)
- CHRNA6 (cholinergic receptor nicotinic alpha 6 subunit)
- CHRNA7 (cholinergic receptor nicotinic alpha 7 subunit)
- CHRNA9 (cholinergic receptor nicotinic alpha 9 subunit)
- CHRNB1 (cholinergic receptor nicotinic beta 1 subunit)
- CHRNB2 (cholinergic receptor nicotinic beta 2 subunit)
- CHRNB3 (cholinergic receptor nicotinic beta 3 subunit)
- CHRNB4 (cholinergic receptor nicotinic beta 4 subunit)
- CHRND (cholinergic receptor nicotinic delta subunit)
- CHRNE (cholinergic receptor nicotinic epsilon subunit)
- CHRNG (cholinergic receptor nicotinic gamma subunit)
- GABRA1 (gamma-aminobutyric acid type A receptor subunit alpha1)
- GABRA2 (gamma-aminobutyric acid type A receptor subunit alpha2)
- GABRA3 (gamma-aminobutyric acid type A receptor subunit alpha3)
- GABRA4 (gamma-aminobutyric acid type A receptor subunit alpha4)
- GABRA5 (gamma-aminobutyric acid type A receptor subunit alpha5)
- GABRA6 (gamma-aminobutyric acid type A receptor subunit alpha6)
- GABRB1 (gamma-aminobutyric acid type A receptor subunit beta1)
- GABRB2 (gamma-aminobutyric acid type A receptor subunit beta2)
- GABRB3 (gamma-aminobutyric acid type A receptor subunit beta3)
- GABRD (gamma-aminobutyric acid type A receptor subunit delta)
- GABRE (gamma-aminobutyric acid type A receptor subunit epsilon)
- GABRG1 (gamma-aminobutyric acid type A receptor subunit gamma1)
- GABRG2 (gamma-aminobutyric acid type A receptor subunit gamma2)
- GABRG3 (gamma-aminobutyric acid type A receptor subunit gamma3)
- GABRP (gamma-aminobutyric acid type A receptor subunit pi)
- GABRQ (gamma-aminobutyric acid type A receptor subunit theta)
- GABRR1 (gamma-aminobutyric acid type A receptor subunit rho1)
- GABRR2 (gamma-aminobutyric acid type A receptor subunit rho2)
- GABRR3 (gamma-aminobutyric acid type A receptor subunit rho3)
- GLRA1 (glycine receptor alpha 1)
- GLRA2 (glycine receptor alpha 2)
- GLRA3 (glycine receptor alpha 3)
- GLRB (glycine receptor beta)
- HTR3A (5-hydroxytryptamine receptor 3A)
- HTR3B (5-hydroxytryptamine receptor 3B)
- HTR3C (5-hydroxytryptamine receptor 3C)
- HTR3D (5-hydroxytryptamine receptor 3D)
- HTR3E (5-hydroxytryptamine receptor 3E)
- ZACN (zinc activated ion channel)

Complexes and other annotated entities (4):
- GABA-A receptor, beta3-gamma2 complex: enables, NAS PMID:35355020
- GABA-A receptor, alpha4-beta3-delta: enables, IDA PMID:35355020
- GABA-A receptor, alpha1-beta3-gamma2: enables, IDA PMID:30602789
- GABA-A receptor, alpha1-beta2-gamma2: enables, IDA PMID:29950725

Further genes annotated to more specific terms (27):
- GRIK3 (glutamate ionotropic receptor kainate type subunit 3)
- GRIA1 (glutamate ionotropic receptor AMPA type subunit 1)
- GRID2 (glutamate ionotropic receptor delta type subunit 2)
- GRIN1 (glutamate ionotropic receptor NMDA type subunit 1)
- GRIN3B (glutamate ionotropic receptor NMDA type subunit 3B)
- GRIK2 (glutamate ionotropic receptor kainate type subunit 2)
- GRIK5 (glutamate ionotropic receptor kainate type subunit 5)
- GRIA3 (glutamate ionotropic receptor AMPA type subunit 3)
- GRIN2B (glutamate ionotropic receptor NMDA type subunit 2B)
- GRIK1 (glutamate ionotropic receptor kainate type subunit 1)
- SLC1A7 (solute carrier family 1 member 7)
- P2RX5 (purinergic receptor P2X 5)
- P2RX4 (purinergic receptor P2X 4)
- GRIN2C (glutamate ionotropic receptor NMDA type subunit 2C)
- GRID1 (glutamate ionotropic receptor delta type subunit 1)
- P2RX2 (purinergic receptor P2X 2)
- P2RX1 (purinergic receptor P2X 1)
- P2RX6 (purinergic receptor P2X 6)
- P2RX7 (purinergic receptor P2X 7)
- GRIA4 (glutamate ionotropic receptor AMPA type subunit 4)
- GRIA2 (glutamate ionotropic receptor AMPA type subunit 2)
- GRIN2A (glutamate ionotropic receptor NMDA type subunit 2A)
- GRIK4 (glutamate ionotropic receptor kainate type subunit 4)
- GRIN3A (glutamate ionotropic receptor NMDA type subunit 3A)
- P2RX3 (purinergic receptor P2X 3)
- GRIN2D (glutamate ionotropic receptor NMDA type subunit 2D)
- SLC17A7 (solute carrier family 17 member 7)

Identifier: GO:0005230
Parent terms: is a ligand-gated monoatomic ion channel activity
Child terms with annotated genes: excitatory extracellular ligand-gated monoatomic ion channel activity (32); inhibitory extracellular ligand-gated monoatomic ion channel activity (4); transmitter-gated monoatomic ion channel activity (63)
